Organism: Homo sapiens
Source: miEAA, miRPathDB GO Molecular function mature

microRNAs (2):
- hsa-miR-3150a-3p
- hsa-miR-6763-5p

microRNA set: voltage-gated calcium channel activity involved in regulation of presynaptic cytosolic calcium levels
